Phenotype: improved glucose tolerance
Species: Rattus norvegicus
Database: Rat Genome Database, Mammalian Phenotype annotations
Description: better than the normal response to oral consumption or intravenous injection of specified amounts of glucose and indicative of insulin sensitivity; measured by determining whole blood or plasma sugar level in a fasting state before and after taking glucose at specified intervals
Identifier: MP:0005292
Synonyms: increased glucose tolerance
Parent terms: is a abnormal glucose tolerance

Genes whose perturbation gives this phenotype (4):
- Glp1r (glucagon-like peptide 1 receptor): PMID:35618993
- Zbtb16 (zinc finger and BTB domain containing 16): PMID:28396530
- Ghrh (growth hormone releasing hormone): PMID:40474491
- Dpp4 (dipeptidylpeptidase 4): PMID:19327106
